# midbody

Organism: Gallus gallus
Source: Gene Ontology annotations
Aspect: cellular component
Evidence codes: IBA biological aspect of ancestor; IEA electronic annotation; ISS sequence or structural similarity

A thin cytoplasmic bridge formed between daughter cells at the end of cytokinesis. The midbody forms where the contractile ring constricts, and may persist for some time before finally breaking to complete cytokinesis.

Genes annotated directly (12):
- ABRAXAS2 (abraxas 2, BRISC complex subunit): colocalizes with, IEA
- ARF6 (ADP ribosylation factor 6): is active in, IEA
- CYLD (CYLD lysine 63 deubiquitinase): colocalizes with, IEA
- EXOC7 (exocyst complex component 7): is active in, IEA
- FLCN (folliculin): colocalizes with, ISS; IEA
- GNAI1 (G protein subunit alpha i1): located in, IEA; ISS
- INCENP (inner centromere protein): is active in, IBA | located in, IEA; ISS
- KATNA1 (katanin catalytic subunit A1): located in, ISS
- NUDC (nuclear distribution C, dynein complex regulator): located in, IEA; ISS
- PDXP (pyridoxal phosphatase): colocalizes with, IEA
- SPAST (spastin): colocalizes with, IEA | located in, ISS
- TBCK (TBC1 domain containing kinase): located in, IEA; ISS

Genes annotated directly: located in, IEA (77):
- ZFYVE26 (zinc finger FYVE-type containing 26)
- CCDC146 (coiled-coil domain containing 146)
- KIF13A (kinesin family member 13A)
- TXNDC9 (thioredoxin domain containing 9)
- GNAI3 (G protein subunit alpha i3)
- SEPTIN2 (septin 2)
- RAN (RAN, member RAS oncogene family)
- ANKRD54 (ankyrin repeat domain 54)
- RALA (RAS like proto-oncogene A)
- NEK2 (NIMA related kinase 2)
- PKN3 (protein kinase N3)
- SEPTIN7 (septin 7)
- SIRT2 (sirtuin 2)
- RCC2 (regulator of chromosome condensation 2)
- CHMP2B (charged multivesicular body protein 2B)
- CEP44 (centrosomal protein 44)
- UVRAG (UV radiation resistance associated)
- AGBL5 (ATP/GTP binding protein like 5)
- CHMP4C (charged multivesicular body protein 4C)
- URB2 (URB2 ribosome biogenesis 2 homolog (S. cerevisiae))
- SSH1 (slingshot homolog 1 (Drosophila))
- ZNF330 (zinc finger protein 330)
- CCDC66 (coiled-coil domain containing 66)
- MAP7D2 (MAP7 domain containing 2)
- DDX11 (DEAD/H-box helicase 11)
- CENPF (centromere protein F)
- RACK1 (receptor for activated C kinase 1)
- FIRRM (FIGNL1 interacting regulator of recombination and mitosis)
- ASPM (abnormal spindle microtubule assembly)
- ANLN (anillin actin binding protein)
- EML3 (EMAP like 3)
- NAT10 (N-acetyltransferase 10)
- CCDC124 (coiled-coil domain containing 124)
- SEPTIN2L (septin 2 like)
- BIRC6 (baculoviral IAP repeat containing 6)
- CCDC69 (coiled-coil domain containing 69)
- LUZP1 (leucine zipper protein 1)
- HSPA5 (heat shock 70kDa protein 5 (glucose-regulated protein, 78kDa))
- SCCPDH (saccharopine dehydrogenase (putative))
- CHMP3 (charged multivesicular body protein 3)
- HEPACAM2 (HEPACAM family member 2)
- ANXA11 (annexin A11)
- EXOC3 (exocyst complex component 3)
- SHCBP1 (SHC binding and spindle associated 1)
- SOGA1 (suppressor of glucose, autophagy associated 1)
- VPS37B (VPS37B subunit of ESCRT-I)
- A0A8V1ABB1
- CENPE (centromere protein E)
- IST1 (IST1, ESCRT-III associated factor)
- CHMP7 (charged multivesicular body protein 7)
- PRC1 (protein regulator of cytokinesis 1)
- PTCH1 (patched 1)
- CTNND1 (catenin delta 1)
- SLC2A1 (solute carrier family 2 member 1)
- PIK3C3 (phosphatidylinositol 3-kinase catalytic subunit type 3)
- C6orf89 (C6orf89 homolog)
- CHMP1B (charged multivesicular body protein 1B)
- CHMP2A (charged multivesicular body protein 2A)
- HNRNPU (heterogeneous nuclear ribonucleoprotein U)
- RALB (RAS like proto-oncogene B)
- HSP90B1 (heat shock protein 90 beta family member 1)
- KIF4B (kinesin family member 4B)
- EML4 (EMAP like 4)
- MYH10 (myosin, heavy chain 10, non-muscle)
- ATXN10 (ataxin 10)
- CHMP5 (charged multivesicular body protein 5)
- TTC28 (tetratricopeptide repeat domain 28)
- VPS4A (vacuolar protein sorting 4 homolog A)
- SVIL (supervillin)
- KIF20B (kinesin family member 20B)
- SPG20 (spastic paraplegia 20 (Troyer syndrome))
- A0A8V1A9M9
- KIF14 (kinesin family member 14)
- ECT2 (epithelial cell transforming 2)
- PKN2 (protein kinase N2)
- PLK1 (polo like kinase 1)
- CTDP1 (CTD phosphatase subunit 1)

Genes annotated directly: is active in, IBA (4):
A0A3Q2UD49, MTCL1, CEP126, LOC429032

Genes annotated directly: is active in, IBA | located in, IEA (12):
ALKBH4, CEP55, INCENPL, KLHDC8B, MAP10, MPLKIP, RAB11FIP3, RAB11FIP4, RACGAP1, TEX14, USP8, ZFYVE19

Genes annotated directly: located in, ISS; IEA (4):
- CHMP4B (charged multivesicular body protein 4B)
- CDC42 (cell division cycle 42)
- RAB8A (RAB8A, member RAS oncogene family)
- GNAI2 (G protein subunit alpha i2)

Further genes annotated to more specific terms (6):
CAPG, EXOC1, KIF23, MICAL3, NUP62CL, VPS4B

Identifier: GO:0030496
Parent terms: is a cellular anatomical structure
Child terms with annotated genes: Flemming body (11)
